Organism: Macaca mulatta
Source: Gene Ontology annotations
Aspect: biological process
Evidence codes: IBA biological aspect of ancestor; IEA electronic annotation

Genes annotated directly (2):
- BAZ1A (bromodomain adjacent to zinc finger domain 1A): involved in, IEA; IBA
- CTC1: involved in, IBA; IEA

Genes annotated directly: involved in, IEA (13):
FAF1, BRPF3, KAT7, PCNA, EGFR, SMARCA5, ATAD5, GLI1, EREG, DHX9, SLC25A16, STN1, CDT1

Further genes annotated to more specific terms (10):
INO80 ATRX E2F8 AGER DBF4B CDC7 SSBP1 DBF4 CIZ1 E2F7

GO term: positive regulation of DNA replication
Any process that activates or increases the frequency, rate or extent of DNA replication.
Identifier: GO:0045740
Synonyms: up regulation of DNA replication; up-regulation of DNA replication; upregulation of DNA replication
Parent terms: is a regulation of DNA replication; is a positive regulation of DNA metabolic process
Regulates: positively regulates DNA replication
Child terms with annotated genes: positive regulation of DNA-templated DNA replication (10)
